GO term: cell-cell junction assembly
Species: Canis lupus familiaris
Database: Gene Ontology annotations
Description: The aggregation, arrangement and bonding together of a set of components to form a junction between cells.
Identifier: GO:0007043
Synonyms: intercellular junction assembly
Parent terms: is a cell junction assembly; is a cell-cell junction organization
Child terms with annotated genes: desmosome assembly (6); gap junction assembly (4); paranodal junction assembly (1); adherens junction assembly (6); filtration diaphragm assembly (2); apical junction assembly (23); tight junction assembly (25)
Aspect: biological process
Evidence codes: IBA biological aspect of ancestor; IEA electronic annotation

Genes annotated directly: involved in, IBA; IEA (19):
- CDH26 (cadherin 26)
- CDH8 (cadherin 8)
- CDH19 (cadherin 19)
- CDH5 (cadherin 5)
- CDH10 (cadherin 10)
- CDH18 (cadherin 18)
- CDH2 (cadherin 2)
- CDH4 (cadherin 4)
- CDH24 (cadherin 24)
- CDH1 (cadherin 1)
- CDH22 (cadherin 22)
- CDH20 (cadherin 20)
- CDH11 (cadherin 11)
- CDH12 (cadherin 12)
- CDHR1 (cadherin related family member 1)
- LOC489647 (cadherin-1-like)
- CDH7 (cadherin 7)
- CDH13 (cadherin 13)
- CDH9 (cadherin 9)

Genes annotated directly: involved in, IEA (11):
CDH16 PKP4 CDH6 FLCN CDH17 CDH15 CDH3 TRPV4 FAT4 NR1H4 CLDN5

Further genes annotated to more specific terms (42):
PTPRO, SMAD7, WDR1, CLDN1, GJA5, NPHS1, CD9, DSG2, ECT2, GJB2, OCEL1, GJB6, CLDN18, OCLN, PKP1, POF1B, RHOA, DLG1, CTNNB1, PECAM1, MARVELD2, JAM3, PKP3, ESAM, PKP2,
FBF1, CLDN3, TBCD, CLDN11, LSR, DSG3, ILDR1, VCL, CLDN19, RHOC, CLDN6, GJC1, TJP1, RAB13, MPDZ, PATJ, CLDN9
